Organism: Homo sapiens
Source: Harmonizome dataset DISEASES Text-mining Gene-Disease Association Evidence Scores
Set type: disease
Association: gene-disease associations from automated text-mining of biomedical literature
Measurement: association by text-mining

Genes (31):
- RPGRIP1L (RPGRIP1 like)
- SRD5A3 (steroid 5 alpha-reductase 3)
- GNRH1 (gonadotropin releasing hormone 1)
- CYP19A1 (cytochrome P450 family 19 subfamily A member 1)
- AURKAIP1 (aurora kinase A interacting protein 1)
- KHDRBS3 (KH RNA binding domain containing, signal transduction associated 3)
- SULT2A1 (sulfotransferase family 2A member 1)
- ESR2 (estrogen receptor 2)
- SLC4A4 (solute carrier family 4 member 4)
- CEP290 (centrosomal protein 290)
- HSD17B6 (hydroxysteroid 17-beta dehydrogenase 6)
- SRD5A2 (steroid 5 alpha-reductase 2)
- AMELY (amelogenin Y-linked)
- AR (androgen receptor)
- SHBG (sex hormone binding globulin)
- SRY (sex determining region Y)
- AMELX (amelogenin X-linked)
- DCXR (dicarbonyl and L-xylulose reductase)
- HSD3B1 (hydroxy-delta-5-steroid dehydrogenase, 3 beta- and steroid delta-isomerase 1)
- NR0B1 (nuclear receptor subfamily 0 group B member 1)
- AGO2 (argonaute RISC catalytic component 2)
- SOX9 (SRY-box transcription factor 9)
- ERAS (ES cell expressed Ras)
- POMC (proopiomelanocortin)
- AHR (aryl hydrocarbon receptor)
- CBS (cystathionine beta-synthase)
- PGR (progesterone receptor)
- PPIG (peptidylprolyl isomerase G)
- GHRH (growth hormone releasing hormone)
- ITGA2 (integrin subunit alpha 2)
- LTF (lactotransferrin)

Set: transsexualism
A gender identity disorder that is characterized by an individual's identification with a gender inconsistent or not culturally associated with their biological sex. (Human Disease Ontology, DOID_10919)
